hepatitis d
Homo sapiens, Harmonizome dataset DISEASES Text-mining Gene-Disease Association Evidence Scores

A viral infectious disease that results_in inflammation located_in liver, has_material_basis_in Hepatitis delta virus, which is an incomplete virus that requires the helper function of Hepatitis B virus to replicate and only occurs among people who are infected with the Hepatitis B virus. The infection has_symptom fatigue, has_symptom lethargy, has_symptom anorexia, has_symptom nausea, has_symptom jaundice, has_symptom clay-colored stools, has_symptom dark urine, has_symptom changes in personality, has_symptom disturbances in sleep, has_symptom confusion, has_symptom abnormal behavior, has_symptom somnolence, and has_symptom coma. (Human Disease Ontology, DOID_2047)

Set type: disease
Association: gene-disease associations from automated text-mining of biomedical literature
Measurement: association by text-mining

Genes (41):
HBE1, SLC35A2, IFNA2, CYP2D7, CYP2D6, IFNA17, B3GAT2, EIF2AK2, GOT1, GOT2, IFNA21, MMUT, PRKD3, CYP2C9, REXO1L1P, CYP1A2, AFP, IFNA1, SLC10A1, SRF, FBN2, UGT1A3, PPIA, CYP2A6, IFNA10,
UGT1A10, UGT1A8, UGT1A5, UGT1A4, TAGLN, UGT1A7, UGT1A9, ALB, HDAC2, GGT1, MPIG6B, F2, HLA-A, NELFCD, UGT1A1, F8
